# Neonatal Early-Onset Sepsis

Organism: Homo sapiens
Source: DisGeNET, all sources
Class: Disease or Syndrome

Score below 0.1, mostly text-mined (12):
CRP, IL6, CXCL8, CD14, CSF3, HP, HPR, ICAM1, TNF, IL17D, HAMP, IL27

UMLS: C1096452
